# defense response to Gram-positive bacterium

Organism: Canis lupus familiaris
Source: Gene Ontology annotations
Aspect: biological process
Evidence codes: IBA biological aspect of ancestor; IEA electronic annotation; ISS sequence or structural similarity

Reactions triggered in response to the presence of a Gram-positive bacterium that act to protect the cell or organism.

Genes annotated directly (2):
- HAMP (hepcidin antimicrobial peptide): involved in, IBA
- IL18 (interleukin 18): involved in, ISS

Genes annotated directly: involved in, IEA (27):
- DEFB114 (defensin beta 114)
- CTSG (cathepsin G)
- TLR2 (toll like receptor 2)
- LOC119877882 (histone H2B type 1-C/E/F/G/I)
- IL1B (interleukin 1 beta)
- PLA2G1B (phospholipase A2 group IB)
- IL7R (interleukin 7 receptor)
- DROSHA (drosha ribonuclease III)
- DEFB119 (defensin beta 119)
- A0A8I3S3K3
- DEFB136 (defensin beta 136)
- DEFB1 (defensin beta 1)
- IL12A (interleukin 12A)
- SSC5D (scavenger receptor cysteine rich family member with 5 domains)
- FGR (FGR proto-oncogene, Src family tyrosine kinase)
- GPR15LG (G protein-coupled receptor 15 ligand)
- ROMO1 (reactive oxygen species modulator 1)
- GSDMD (gasdermin D)
- DEFB128 (defensin beta 128)
- HMGB2 (high mobility group box 2)
- CAMP (cathelicidin antimicrobial peptide)
- HAVCR2 (hepatitis A virus cellular receptor 2)
- STAB2 (stabilin 2)
- RARRES2 (retinoic acid receptor responder 2)
- NLRP6 (NLR family pyrin domain containing 6)
- FAU (FAU ubiquitin like and ribosomal protein S30 fusion)
- IL17F (interleukin 17F)

Genes annotated directly: involved in, IBA; IEA (16):
- A0A8I3Q0X8
- LALBA (lactalbumin alpha)
- LBP (lipopolysaccharide binding protein)
- LOC102157181 (uncharacterized LOC102157181)
- LOC475395 (ribonuclease pancreatic-like)
- LYG1 (lysozyme g1)
- LYG2 (lysozyme g2)
- MYD88 (MYD88 innate immune signal transduction adaptor)
- P81709
- PGLYRP1 (peptidoglycan recognition protein 1)
- PGLYRP2 (peptidoglycan recognition protein 2)
- RNASE12 (ribonuclease A family member 12 (inactive))
- RNASE13 (ribonuclease A family member 13 (inactive))
- RNASE4 (ribonuclease, RNase A family, 4)
- RNASE9 (ribonuclease A family member 9 (inactive))
- TNFRSF14 (TNF receptor superfamily member 14)

Identifier: GO:0050830
Synonyms: defence response to Gram-positive bacteria; defence response to Gram-positive bacterium; defense response to Gram-positive bacteria
Parent terms: is a defense response to bacterium
